Organism: Homo sapiens
Source: singleCellBase
Tissue: Liver

Markers, PMID 32181701 (3):
PTRRN, SPARCL1, UCHL1

Markers, PMID 31155493 (5):
- ALCAM (activated leukocyte cell adhesion molecule)
- COL1A1 (collagen type I alpha 1 chain)
- CYGB (cytoglobin)
- DES (desmin)
- VIM (vimentin)

Cell type: Stellate cells, Liver
Subtypes: Inavtive hepatic stellate cells
Papers: A Multi-Omics Approach to Liver Diseases:Integration of Single Nuclei Transcriptomics with Proteomics and HiCap Bulk Data in Human Liver | Modeling Steatohepatitis in Humans with Pluripotent Stem Cell-Derived Organoids
